Organism: Canis lupus familiaris
Source: Gene Ontology annotations
Aspect: cellular component
Evidence codes: IEA electronic annotation

Genes annotated directly: part of, IEA (4):
A0A8I3N6F7, CDC7, DBF4, DBF4B

GO term: Dbf4-dependent protein kinase complex
A heterodimeric protein complex required for the activation of DNA replication origins; comprises a catalytic subunit and a regulatory subunit (in Saccharomyces, Cdc7p and Dbf4p, respectively); complexes identified in other species generally contain proteins related to the Saccharomyces proteins.
Identifier: GO:0031431
Synonyms: DDK
Parent terms: is a nuclear protein-containing complex; is a serine/threonine protein kinase complex
